Organism: Rattus norvegicus
Source: Rat Genome Database disease ontology annotations
Evidence codes: ISO sequence orthology

Genes annotated directly (1):
- Ifih1 (interferon induced with helicase C domain 1): ISO from OMIM; ISO from ClinVar PMID:16199547

Disease: immunodeficiency 95
A primary immunodeficiency disease that is characterized by the onset of recurrent and severe viral respiratory infections in infancy or early childhood and that has material basis in homozygous loss-of-function mutation in the IFIH1 gene on chromosome 2q24.
Identifier: DOID:0061065
Synonyms: IMD95
Parent terms: is a autosomal recessive disease; is a primary immunodeficiency disease
